# Abnormality Of Aortic Valve

Organism: Homo sapiens
Source: Harmonizome dataset DisGeNET Gene-Disease Associations
Set type: disease
Association: gene-disease associations curated from genetic association studies
Measurement: genetic association by data aggregation from genome-wide association and other genetic association studies

Genes (50):
- ACSL4 (acyl-CoA synthetase long chain family member 4)
- AMMECR1 (AMMECR nuclear protein 1)
- ARVCF (ARVCF delta catenin family member)
- BRAF (B-Raf proto-oncogene, serine/threonine kinase)
- BRCA1 (BRCA1 DNA repair associated)
- BRCA2 (BRCA2 DNA repair associated)
- BRIP1 (BRCA1 interacting DNA helicase 1)
- CHD7 (chromodomain helicase DNA binding protein 7)
- CHRNG (cholinergic receptor nicotinic gamma subunit)
- COMT (catechol-O-methyltransferase)
- ERCC4 (ERCC excision repair 4, endonuclease catalytic subunit)
- FANCA (FA complementation group A)
- FANCB (FA complementation group B)
- FANCC (FA complementation group C)
- FANCD2 (FA complementation group D2)
- FANCE (FA complementation group E)
- FANCF (FA complementation group F)
- FANCG (FA complementation group G)
- FANCI (FA complementation group I)
- FANCL (FA complementation group L)
- FANCM (FA complementation group M)
- FBN1 (fibrillin 1)
- GLA (galactosidase alpha)
- GP1BB (glycoprotein Ib platelet subunit beta)
- HIRA (histone cell cycle regulator)
- HLA-B (major histocompatibility complex, class I, B)
- IL12B (interleukin 12B)
- JMJD1C (jumonji domain containing 1C)
- KCNE5 (potassium voltage-gated channel subfamily E regulatory subunit 5)
- MAD2L2 (mitotic arrest deficient 2 like 2)
- MAP2K2 (mitogen-activated protein kinase kinase 2)
- MLX (MAX dimerization protein MLX)
- MYH3 (myosin heavy chain 3)
- PALB2 (partner and localizer of BRCA2)
- RAD51 (RAD51 recombinase)
- RAD51C (RAD51 paralog C)
- RFWD3 (ring finger and WD repeat domain 3)
- RIT1 (Ras like without CAAX 1)
- RPS6KA3 (ribosomal protein S6 kinase A3)
- RREB1 (ras responsive element binding protein 1)
- SEC24C (SEC24 homolog C, COPII component)
- SEMA3E (semaphorin 3E)
- SKI (SKI proto-oncogene)
- SLX4 (SLX4 structure-specific endonuclease subunit)
- SOS1 (SOS Ras/Rac guanine nucleotide exchange factor 1)
- TBX1 (T-box transcription factor 1)
- TMEM70 (transmembrane protein 70)
- UBE2T (ubiquitin conjugating enzyme E2 T)
- UFD1 (ubiquitin recognition factor in ER associated degradation 1)
- XRCC2 (X-ray repair cross complementing 2)

Link: https://www.disgenet.org/browser/0/1/0/C3164445
